Organism: Homo sapiens
Source: Harmonizome dataset TargetScan Predicted Nonconserved microRNA Targets
Set type: microRNA
Association: target gene-microRNA associations predicted using nonconserved miRNA seed sequences
Measurement: association by computational motif search

Genes (379):
ACSM3, SALL4, AHI1, SFT2D3, CRYBA1, MSH5, SCNN1B, RP1, MAP4K3, AKAP6, CDCP2, TMPRSS15, PRXL2A, IGFBP1, ZNF124, DHPS, TMEM65, CHORDC1, AKAP5, MORC1, ZCCHC10, GHSR, FBXO40, NRCAM, SAV1,
WDPCP, ESCO2, SYDE2, MUC21, ZNF257, AMZ2, IGFL4, PRRC1, DKK1, TP53BP2, RSL24D1, TFRC, UACA, RANBP2, NDUFC2-KCTD14, LRRC28, DSC1, DISC1, RHOBTB3, SFRP4, HUNK, CDC5L, BATF3, TRIM10, RELL1,
CYLC2, PI4K2B, MIOS, ACSL4, TRIOBP, LYN, CASD1, DLL3, SIKE1, DNMBP, FBXO34, DEPDC5, ENDOU, RAD51AP1, ESM1, THTPA, PPM1B, ZNF45, TCHP, EYS, ELOVL6, ANKRD12, TMEM42, RRM1, TMPRSS11E,
PRPF38A, HARS2, GALNT11, KBTBD4, CCDC179, FLG2, NUDT4, PDZK1, PRDM15, FAM131B, INTS14, PBDC1, OGA, ZNF136, RIOX2, ODF2, CREG2, GPX6, PTPN21, ANKRD28, TPD52L3, TRPA1, ADAM17, CCNL1, CYP51A1,
ACTC1, ZNF112, CCER1, RNF41, SEMA6A, NUAK2, IPO9, CLEC3A, GINS2, PUM2, LPGAT1, MRC1, LARP4B, CABLES2, NAT10, NLRX1, TBR1, TACR3, GRWD1, WFDC12, ATF3, AP3M2, ZIC1, POLR3H, PPP2R3A,
CD2BP2, PEX12, CPSF2, TMEM53, SMAD5, GIPC3, SLC25A33, TGOLN2, RB1CC1, CD302, RNF111, CPPED1, MSANTD4, COX20, PEF1, AARSD1, FBXL2, RABGAP1, PAICS, GOLPH3, LY75-CD302, MYO5A, PRX, SYT1, JUP,
ABHD12, CXCL11, ADAM9, ETV6, PPP4R3B, PRKDC, UBE2I, CFLAR, TNFAIP3, GRM6, RPL27A, TNFSF15, ATP11A, SLC39A6, TRAF6, ZNF507, LHFPL5, CNTNAP1, FAM114A2, CKAP5, KIF4B, RPS20, NFKBIZ, LCP1, NXPE3,
ZNF367, CD9, SEMA3G, IFRD1, EVA1A, BLVRB, MTHFS, EPB41L5, FUT1, ZNF546, WDFY1, PHKA1, ZNF823, WDR73, CEBPA, CD2AP, PAK2, ECHDC1, RALGAPA1, ZNF519, SF3B3, NCOA2, C5orf63, CD72, PPP1R9A,
ZNF566, DOCK5, CEP44, ZNF512, EIF2AK1, FBXO43, AFG1L, ATP2A2, ACACA, NME9, ST20-MTHFS, ELP4, REXO1, ASPHD2, COL3A1, APOA2, POLR2J, MCF2L, ZNF716, CALN1, AIPL1, NAA20, LMNA, TAS2R50, C6orf136,
ODAPH, PHOX2B, SNX15, FAM174B, CIRSR, NOX5, APBA2, SLC25A30, COXFA4, NCEH1, RTL4, ZBED2, IP6K2, TTC31, RABIF, ALKBH8, DDHD2, MSR1, MMGT1, STARD7, ELL2, PRRG1, HNRNPDL, PGM3, M6PR,
CCT5, CDH8, PLAAT5, CHAT, ZSCAN25, TLR2, PDZD4, RPS23, MANEA, GGA3, FLI1, EEF1E1, CNTLN, MANEAL, ITGB1BP1, SCAF11, CYP2C18, CCDC144NL, ZFP64, FAM124A, INA, UBE2K, NOS3, ZNF331, SLC39A9,
TBX5, HMX1, RASGRP3, TMPPE, ELMO1, PHF14, MYL1, SHISA9, XDH, FSAF1, CDYL, DCTPP1, MAL2, CNNM3, RSAD2, KRT32, BAIAP3, DNM3, CLK4, GLO1, BACH1, ZNF22, F13A1, BTBD7, GFRA2,
DPP6, NF1, SLC16A1, RAB3IP, GBP6, SCN1A, SHE, RAB23, XKR8, PBOV1, HACD4, PPP1R3G, MXD1, WDR64, ELAC1, PGPEP1L, COL4A6, C7orf33, DBNDD2, SLC25A6, BMPR1A, NCOA1, SORBS2, IL18RAP, POU2F3,
CAPN6, CD24, ZNF609, FCRL1, NLGN4Y, NLGN4X, SIRPG, HHLA1, NRXN3, LAMC2, TESMIN, NUDT21, ZNF169, EFS, TERF2IP, EFNB2, E2F7, ANK2, EPPIN, NRXN2, NCBP3, MYO3B, NFS1, HIPK3, GAD2,
KCNRG, TNFSF10, SUV39H2, NPY2R, HAUS6, OXCT2, PLN, PAX7, DCUN1D2, CYTIP, MMP1, EFHC2, ASCL1, SLC19A4P, NEK5, CD44, RAI14, ZNF678, WDFY3, CTBS, TANC2, DISP2, ABCC9, RBM27, NYAP2,
ASF1A, RIPPLY1, TYW2, RBM41

Gene set: hsa-miR-526a
Link: http://www.targetscan.org/cgi-bin/targetscan/vert_70/targetscan.cgi?mirg=hsa-miR-526a
